Gene list: Nucleus of the lateral lemniscus
Species: Mus musculus
Database: Enrichr library Allen Brain Atlas
Set type: genes expressed above or below the brain average in a brain structure
Resource: http://www.brain-map.org/

Up-regulated or higher (301):
Klf15, Cd177, Icam2, Rasip1, C11ORF86, Tmem150a, Lrtm1, C3ORF14, Fitm1, Myh3, Myo5c, Cip2a, Mmp20, Slc16a12, Ildr1, En2, Invs, Nat8, Mgp, Osr1, Ptger4, Crybb1, Aebp1, Gfap, Gcgr,
Klrg2, Bpifc, Bet1, Scn3a, Myom1, Hmgcs2, Slc47a1, Antxr2, Btbd16, Ldlrad3, Ptpn6, Gng13, Psmb8, CSHL1, Upp1, Il1r2, Abhd15, Plin5, Or2ag1, Prdm9, Tspan8, Myo1f, Cyp2e1, Acsm5, Pign,
Lsm12, Cdc42ep5, Slc38a11, Or1b1, Cnga2, Cd84, Frrs1, ZNF226, Lipm, Tmem101, Tnni3, Rgr, Gypc, Plcxd3, Mrgpre, Gata4, Ube2l6, Lrrc19, Oas2, Lpo, Gigyf2, Rnase4, Ahnak, Anxa1, Zbtb44,
Cp, Rnase13, Nek2, Stx18, Myl9, Tinagl1, Tcaf2, Rlbp1, Nup42, Tram1l1, Aqp2, Kcnq4, Efcab9, Ccn1, Rrh, Upk1a, Pax7, Mylk, Pfn4, C1ORF111, Col18a1, Peds1, Iapp, Nsun3, Crispld2,
Cdk1, Adgrg6, Pigv, Igfbp3, Mrc2, Itgae, Mcat, C2ORF49, Mbd3l1, Gbp4, Serpinb13, Trappc6a, Actn2, Tas1r3, Or51i1, Cfb, Bgn, C14ORF93, Ada, Yod1, Tspo2, Slc67a2, Dpy19l4, Slc46a3, Slc24a1,
Slc22a6, C5ORF28, Plac1, Ubl4b, Iqcf5, Notch2, Sgk2, Pla2r1, Mocos, Sp110, Rilp, Colec12, Kcnk5, Tmem150b, Ankk1, Chst9, Syde1, Zfp551, Kif16b, Abca9, Arl9, ZNF595, Vwde, Slc34a3, Slc13a3,
Etaa1, Col1a2, Ttpa, Hsf5, Asgr2, Mfng, Or8i2, Awat2, Ino80c, Sdr16c5, Opn1sw, Pth2r, Gtf2a2, Vwf, ZNF35, OR5J2, Cdc25a, Zfp82, Icos, Fancc, Mettl4, P2rx3, Vsig10l, Slc6a20b, Efemp1,
D2hgdh, Dnase2a, Rfesd, Ly6g5c, Sox18, Lypd5, Styk1, Ninl, Pthlh, Rpe65, Gstcd, Gjd3, Serpine1, Il1rl1, Pof1b, Myo1c, Washc3, C2, UGT1A4, Cntd1, Itih2, C6ORF118, Slc26a11, Decr1, Nfe2l3,
ACSM2A, Necap2, Zfp36, Lsm2, Ednra, Ptger2, Marchf3, Or13d1, Nhlrc3, Myf6, Nid1, Slc13a1, Or4k2, Zmat1, Actbl2, Actl9, C5ORF45, Tespa1, Lrig3, Taf3, Xaf1, Socs4, Pgk2, Arl14, Exph5,
Cst5, Rnf183, Dctd, Lrrc69, Fgr, Pcdhga6, G6pc2, Unc45b, Nox4, Vtn, Gja5, KRTAP13-2, Il18r1, Hoxc9, Zfyve26, Zswim3, Tram1, Enam, C15ORF40, Ninj2, C5ORF46, Nkain4, Acoxl, C3ar1, Nhej1,
Masp2, Lyg1, Mustn1, Cd200r1, Cd209b, C19ORF38, Vpreb3, Clec11a, Rnase6, Usp18, HIST2H2BF, Calcb, Pck1, Sstr5, Nek3, S100a3, Adamts13, Lyzl4, KIF4A, Capn9, Parp12, Plek2, Gata3, Lck, Ripor3,
Scn5a, Krt79, Cst6, Ccn5, Apoh, Gch1, Cyth4, Ctse, Ints9, Col1a1, Adora3, Sycp1, Cecr2, Hsd17b2, Golph3l, Vwa1, Slc43a1, Aoah, Apln, C2cd3, KIAA1751, Gcm1, Slc5a11, Chrna9, Adcy7,
Ybey

Down-regulated or lower (300):
Rpl30, Crmp1, Lin9, Anks3, Gas2l1, Tcf20, Zmynd15, Lsm10, Hdgfl2, Jpt1, Tox4, Sgsm2, Psd, Mest, Lhx9, Idh3a, Phox2a, Zfp628, Prpf38b, Ccnd1, Atp6ap1, Ndufa7, Zdhhc22, Fubp3, Nop58,
Cpne8, Utp18, Rpl35, Eif4e3, Ap2a2, Syn2, Cacna1d, Ralgapb, Srxn1, Cnpy3, Arl6ip5, Iglon5, Psmd8, Prrc2b, Cpsf4, Huwe1, Asah1, Ppp1r13b, Drc10, Wipf2, ZNF25, C4ORF46, Stk38, Zfr2, Flrt3,
Scap, Atg16l1, Dusp14, Snapc2, Marco, Med10, Srp14, Nagk, C10ORF71, Epha6, Rps6ka2, Pak1ip1, Zeb1, Cxcl2, Lrrc7, Cdk5rap1, Alg6, Tfrc, Tpm3, Cd300lg, Rps10, Gucy1b1, Gorasp2, Ssr4, Mindy1,
Golm2, Gas2l3, Ramp2, Kctd20, C19ORF68, Nin, Gatad1, Cspp1, Spock3, Rbm15, Mier2, Lrrc8d, Morn1, Synpo, Tk2, Ttc14, Atp2b1, Dtx3, Ajap1, Psma1, Atp8b2, Brip1, Stx12, Maco1, Gpr19,
Synj2bp, Mettl9, Avpr1a, Ip6k2, Copz1, Fbxo41, Flrt1, Mrpl50, Ppp1r9a, Ppp1r14c, Mcm3ap, Lin7c, Htatip2, ZNF3, Zfp512b, Eif2s1, Meaf6, Gnai3, Zbtb2, Ift81, Socs3, Glt6d1, Dusp9, Dpy19l1, Sdhb,
Ctdp1, Ankrd46, Lmbrd2, Thoc5, Ndufs3, Aldh1a3, Htt, Ldb1, Myrip, Sec16a, Ehd2, Tfr2, Mtmr3, Slitrk3, Rgl1, Mtch1, Upf3a, Jag2, C8ORF46, Fam117b, Zw10, Rprd1a, Atl1, Lgals12, Clint1,
Slc22a23, Crhr2, Hprt1, Napa, Arnt2, Cdk10, Lefty2, Rnf186, Timm13, Plekhm1, Zfp428, Sema3c, Kdm4d, Srsf2, Bpnt1, Rps27a, Nbea, Rbbp9, Slc25a17, Tet2, Cryzl1, Plaur, Dctn4, Klhl29, Ldha,
Arpc3, Wdr74, Dbnl, Numbl, Riox2, Fbxl19, Zbtb7a, Psme3ip1, Sez6l, Nr2c2, Ptprn, Exoc7, Clk2, Bysl, Tmc4, Lmod3, Cul4b, Prkce, Rhbdl3, Ankrd52, Pja1, Prkacb, Tmem209, Prok2, Rab14,
Os9, Grip1, Map3k12, Eid2b, Ntaq1, Cyc1, Chrna2, Abhd14a, Mrtfa, Ppp1r2, Ubxn6, Galr2, Rbfox1, Ttll9, T, Srsf3, Zfp579, Clpx, Grb2, Fbxl16, Psma5, Bub3, Trub1, Aurkaip1, Pja2,
Lrrn2, Ptbp2, Tbc1d10c, Dnajc17, Rab12, Usp12, Zmym2, Dnttip2, Trmt1, Actr1b, Cimap1d, Prpf18, Morc3, Ran, Tor2a, Eif2ak1, Ccdc117, Taf1, Ccdc97, Lypd3, Reps1, Rfx3, Hspa2, Gprasp1, Kat8,
Rcan1, Crocc, Wdr77, Hnrnpc, Top2b, Cramp1, Dym, Cacnb3, Bhlhb9, Syn1, Kdm5d, C22ORF23, Bcl3, Zfp608, Ankrd6, Pou5f2, Cpsf6, Myo9b, Tmem201, Ankrd39, RSPH3, Spcs2, Ankrd13d, Ap1g1, Xrn1,
Vps29, Ndufb10, Phlpp2, Ptpn5, Zfand3, Grhl2, Exoc3, Tfap2d, Trak2, Chd8, C15ORF27, Lingo2, Polr2a, Brd9, Rbfox2, Stra8, Sh3rf1, Rtl5, Tmem54, Samd12, Lin52, Ngrn, Ccndbp1, Gnl3l, Usp22
